Organism: Homo sapiens
Source: ChEA3 tissue library, circulatory
Content: genes co-expressed with the factor in samples of this tissue

Co-expressed genes (300):
ZNF580, ZNF628, TMEM259, UBALD1, TBC1D17, ZFPM1, VPS9D1, MAP2K7, SCAMP4, CSNK1D, MED25, EPN1, SPPL2B, RNF208, SCAF1, WIZ, ZNF575, FHIP2B, CAMTA2, MED15, ZNF837, PCGF2, MYPOP, MAPK7, ZMIZ2,
ATP6V0C, CBARP, FIZ1, MAP7D1, NLGN2, CC2D1A, ZBTB45, ABHD8, NDOR1, CLDN15, CCDC106, SPHK2, ZDHHC8, KAT2A, LRFN3, RP11-274B21.3, ENTREP3, TEPSIN, R3HDM4, CUEDC1, CNOT3, BORCS8-MEF2B, MAP3K10, GPR137, DUSP8P5,
TUBG2, RAI1, ABHD16B, MOSPD3, SLC45A1, ZNF579, GLI4, UCN, TMEM86B, FRS3, MARK4, PHF1, DNAJC30, KCTD13, SAMD10, RFNG, HDAC10, HSD17B1, CTXN1, SETD1A, PRR7, CRTC1, KLF16, SP2, ARMC7,
RP11-274B21.4, SH2B1, BICRA, PRICKLE3, COL11A2, GSK3A, RING1, TMEM175, C19orf47, GRINA, ZNHIT2, ZNF653, SNRNP70, TAB1, CLCN7, ZNF444, AC112497.1, PIGZ, DNAJC4, CCDC183, LRCH4, LCAT, CHERP, NAA60, CFAP184,
PPP6R1, IDUA, MAP1LC3A, FBRSL1, SRC, RAB11B, COASY, CLPTM1, MEN1, RP4-583P15.15, ZNF219, RHBDD3, USP20, ZFTRAF1, SLC26A11, BCORL1, ZNF213, SLC9A5, CCDC85B, SYNGR1, RHOT2, FAM234A, RP4-669L17.8, SCNN1D, SIX5,
CTDNEP1, KLHL26, PAK4, SNORC, SDF4, EVI5L, USP21, TBKBP1, ZSWIM9, ZNF692, PNPLA2, ZGLP1, ULK1, PRR12, PPP1R12C, SSH3, TRIM62, TESK1, ASIC3, PLD3, MINK1, NPRL3, AP5Z1, SLC38A12, BAHD1,
CEL, PLCD3, ADAT3, FOXP4, MED16, NAA80, ZNF707, SH3GL1, MEF2B, CRTC2, ATP5F1D, SGSH, TNFSF12, WDR24, CYSRT1, NAT14, LMF2, TMUB1, ATG4B, TMEM94, FAAP20, SAXO4, KMT2B, TPRN, ZNF517,
TMEM256-PLSCR3, ZNF768, RFX1, ZNF524, KLHL17, CFAP410, SAP25, INF2, TOLLIP, PRCC, GDF1, RUSC1, HSF1, G6PC3, TBC1D25, SHARPIN, RAPGEFL1, DAGLA, GNB3, SYMPK, ZNF512B, ZNF687, CIZ1, SOX15, NME3,
KCND1, FAM53A, TMEM240, ZNF598, PTOV1, ZNF777, ARHGAP39, PLEKHH3, C11orf68, FKRP, SIRT6, RTL8A, CACNB1, ZNF446, FASTK, LIME1, C6orf136, ORAI1, MGRN1, MPND, DXO, RP11-5A19.5, THAP8, SNAPC4, ZDHHC1,
LTB4R2, NRSN2, MCOLN1, PEX14, ZFP41, JMJD8, ANAPC2, ATN1, OTUD5, GRN, MLST8, PEX11G, RARA, RELA, NAPA, ZNF316, RBM42, TMEM161A, SPATC1L, AC002398.9, HOXB2, ZNF428, RNF166, RAB24, ZNF784,
ZC3H3, FAAP100, SELENOO, MRPL4, TRIP6, SH3GL1P3, PRR14, NSMF, CTC-281F24.5, RHBDL1, MMP25, ZNF775, FAM110A, RHBDD2, PYGO2, NTN5, OCEL1, CHMP6, TICAM1, ZBTB48, CCDC97, ZNF513, INPP5E, CCDC137, CMTM1,
ATP13A1, VPS37D, C17orf100, GAMT, MIR1199, REXO1, RNPEPL1, ARHGDIA, HSD17B1P1, PCNX3, FBRS, PCSK4, ZBTB12, SLC25A35, CTU1, ASMTL, INCA1, KPTN, TRABD, BAHCC1, HGS, CYB5R3, ACBD4, SLC9A1, AGRN

Transcription factor: ZNF865 (zinc finger protein 865)
